# NUP98

Organism: Homo sapiens
Source: miEAA, TransmiR Transcription factors precursor

microRNAs (4):
hsa-mir-663a, hsa-mir-4485, hsa-mir-10396a, hsa-mir-3648-2
